Phenotype: Neoplasm of the colon
Species: Homo sapiens
Database: Human Phenotype Ontology gene annotations
Identifier: HP:0100273
Synonyms: Colon tumor; Colon tumour
Parent terms: is a Neoplasm of the large intestine
Child terms with annotated genes: Colon cancer (60); Adenomatous colonic polyposis (17); Adenocarcinoma of the colon (36)

Genes with this phenotype in their diseases (17):
- BRCA2 (BRCA2 DNA repair associated): Familial colorectal cancer Type X (ORPHA:440437, occasional)
- NPAT (nuclear protein, coactivator of histone transcription): Familial colorectal cancer Type X (ORPHA:440437, occasional)
- STK11 (serine/threonine kinase 11): Peutz-Jeghers syndrome (ORPHA:2869, occasional)
- BLM (BLM RecQ like helicase): Bloom syndrome (ORPHA:125, occasional)
- ATM (ATM serine/threonine kinase): Familial colorectal cancer Type X (ORPHA:440437, occasional)
- RPS20 (ribosomal protein S20): Familial colorectal cancer Type X (ORPHA:440437, occasional)
- SEMA4A (semaphorin 4A): Familial colorectal cancer Type X (ORPHA:440437, occasional)
- PDGFRA (platelet derived growth factor receptor alpha): Gastrointestinal stromal tumor (ORPHA:44890, occasional)
- MUTYH (mutY DNA glycosylase): Familial colorectal cancer Type X (ORPHA:440437, occasional)
- BMPR1A (bone morphogenetic protein receptor type 1A): Familial colorectal cancer Type X (ORPHA:440437, occasional)
- SDHA (succinate dehydrogenase complex flavoprotein subunit A): Gastrointestinal stromal tumor (ORPHA:44890, occasional)
- CHEK2 (checkpoint kinase 2): Familial colorectal cancer Type X (ORPHA:440437, occasional)
- KIT (KIT proto-oncogene, receptor tyrosine kinase): Gastrointestinal stromal tumor (ORPHA:44890, occasional)
- SDHB (succinate dehydrogenase complex iron sulfur subunit B): Gastrointestinal stromal tumor (ORPHA:44890, occasional)
- POLE (DNA polymerase epsilon, catalytic subunit): Familial colorectal cancer Type X (ORPHA:440437, occasional)
- SDHC (succinate dehydrogenase complex subunit C): Gastrointestinal stromal tumor (ORPHA:44890, occasional)
- POLD1 (DNA polymerase delta 1, catalytic subunit): Familial colorectal cancer Type X (ORPHA:440437, occasional)

Further genes annotated to more specific terms (86):
RPS10, MDM2, COL14A1, ENG, DLC1, NTHL1, RPL18, TP53, RPL5, BUB1, SRC, PTPN12, RPL26, APC, AURKA, SMAD7, GATA1, PALB2, RPL11, SMAD4, RPL31, DCC, BAX, AXIN2, NF1,
RPS26, MLH1, RNF43, GREM1, FGFR3, BUB1B, EPCAM, AAGAB, HABP2, NRAS, FOXE1, MSH2, RPL9, PMS2, HEATR3, CEP57, RPL15, MAD1L1, AKT1, RPL27, RABL3, RPS27, RPS7, RPS28, RPL35,
MBD4, BUB3, RPS15A, RPS24, MCC, PTPRJ, RPS19, PALLD, BRCA1, TRIP13, RAD54B, EP300, RPS29, FLCN, RPL8, CTNNB1, PMS1, PLA2G2A, TSR2, RPL35A, MSH3, PTEN, RPS17, CDKN2A, PDGFRL,
C1S, CCND1, PIK3CA, MINPP1, BRAF, ADA2, MSH6, MLH3, KRAS, TGFBR2, TLR2
